degradation
Homo sapiens, Harmonizome dataset Phosphosite Textmining Biological Term Annotations

The chemical reactions and pathways resulting in the breakdown of substances, including the breakdown of carbon compounds with the liberation of energy for use by the cell or organism. (Gene Ontology, GO_0009056)

Set type: biological term
Association: protein-biological term associations by occurrence of biological term in abstracts of publications describing phosphosite on protein
Measurement: association by text-mining

Genes (614):
ABCA1, ABCA4, ABL1, ABL2, ACACA, ACIN1, ACLY, ACO1, ADD1, ADD2, ADRB2, AKT1, AKT2, ANXA1, ANXA2, AP2B1, APC, APEX1, APOBEC3G, APP, AQP2, AQP4, AR, ARAF, ARHGEF15,
ARHGEF7, ARNT, ARPP21, ARRB1, ASCL1, ASF1A, ASF1B, ASGR2, ATF2, ATF4, ATG5, ATM, ATP1A1, ATP7B, ATXN1, ATXN10, AURKA, AXIN1, BAD, BARD1, BBC3, BCL10, BCL2, BCL2L11, BCL3,
BCL6, BIK, BLK, BLNK, BNIP3, BORA, BRCA1, BTK, BUB1B, CAMK2A, CAMK2B, CAMK2D, CAMK2G, CASP6, CASP8, CAT, CBL, CBLB, CCDC50, CCDC6, CCNA2, CCND1, CCND2, CCND3, CCNE1,
CD1D, CD247, CDC20, CDC25A, CDC25B, CDC25C, CDC27, CDCP1, CDH13, CDK1, CDK2, CDK5, CDK5R1, CDKN1A, CDKN1B, CDKN1C, CDKN2A, CDKN2D, CDT1, CDX2, CEACAM1, CEACAM3, CEBPA, CENPU, CETN2,
CFL1, CFLAR, CFTR, CHEK1, CHEK2, CHRNG, CHUK, CIITA, CLDN16, CLNS1A, CLOCK, CLSPN, COP1, COPS6, CORO1C, CREB1, CREBBP, CREM, CRK, CRTC1, CRTC2, CRY2, CRYAB, CSF1R, CSN2,
CSNK1E, CSNK2B, CST4, CTBP1, CTNNB1, CTNND2, CTTN, CUL3, CUL5, CXCR4, CYP3A4, DAB1, DACT1, DAG1, DAP, DAPK1, DAXX, DBNL, DCLRE1C, DCTN1, DEF6, DEPTOR, DLG1, DLGAP1, DNM1L,
DNMT1, DRD4, DSPP, DTL, DUSP1, DUSP16, DUSP5, DUSP6, DYRK2, E2F1, EEF1A2, EGFR, EGLN2, EIF2AK2, EIF2B5, EIF2S1, EIF4E, EIF4EBP1, EIF4ENIF1, ELAVL1, ENAH, ENPP3, EP300, EPOR, ERBB2,
ESPL1, ESR1, ESR2, ETV1, EXO1, EZH2, F2R, FADD, FAF1, FANCE, FBXO31, FBXO5, FBXW5, FBXW7, FBXW8, FEN1, FER, FGFR1, FHIT, FLNA, FLT1, FMR1, FOS, FOSB, FOSL1,
FOXC1, FOXO1, FOXO3, FRS2, FUS, G3BP1, GAB1, GABBR2, GAST, GATA4, GCM1, GDPD5, GJA1, GJA8, GJB3, GLI2, GPLD1, GPSM3, GRIA1, GRIA2, GRK1, GRK2, GRM5, GSK3A, GSK3B,
GTF2I, GTF2IRD1, GTSE1, GYS1, H2AX, H2BC27P, H3-3B, H3C1, HDAC4, HDAC6, HES6, HGS, HNF4A, HNRNPC, HNRNPL, HRAS, HRH1, HSF1, HSP90AA1, HSP90AB1, HSPA1A, HSPB1, HSPB6, HTN1, IFNAR1,
IGF1R, IKBKB, IKBKE, IKBKG, IL33R, IL6ST, ILF3, ING1, INPPL1, IP6K2, IRAK1, IRF3, IRF7, IRS1, IRS2, ITCH, ITGB1, ITGB2, ITGB3, ITGB7, JAK1, JAK2, JDP2, JUN, JUNB,
KARS1, KATNA1, KCNE2, KDR, KEAP1, KHSRP, KIT, KLF4, KLF5, KMT2A, KRT18, KRT19, KRT20, KRT8, LATS2, LCAT, LCK, LCP2, LEPR, LGALS3, LIFR, LIMA1, LPCAT1, LRP1, LRP6,
LYL1, LYN, MAFA, MAFB, MAP1LC3A, MAP2K1, MAP2K2, MAP3K14, MAP3K20, MAP3K5, MAP3K7, MAP3K8, MAP9, MAPK1, MAPK14, MAPK3, MAPK7, MAPK8, MAPK9, MAPKAPK2, MAPKAPK3, MAPRE3, MAPT, MARCKS, MARK1,
MARK2, MCL1, MCM3, MDM2, MDM4, MET, MFN2, MITF, MKNK1, MMP14, MOS, MTOR, MXD1, MYB, MYBPC3, MYC, MYCN, MYL12B, MYOD1, NACA, NBN, NCF1, NCOA1, NCOA3, NCOR1,
NCOR2, NCSTN, NDEL1, NEDD4L, NEDD9, NEFL, NEFM, NEK11, NF2, NFATC2, NFE2, NFE2L1, NFE2L2, NFKB1, NFKB2, NFKBIA, NFKBIB, NFKBIE, NGFR, NIBAN1, NINL, NKX3-1, NKX3-2, NOS3, NOTCH1,
NOXA1, NPHS1, NR0B2, NR1D1, NR2C1, NR3C1, NR4A1, NREP, NRIP1, ODC1, ODF1, OPRD1, PA2G4, PAG1, PAM, PARN, PARVA, PCNA, PCSK9, PDC, PDCD4, PDCL, PDE5A, PDGFRB, PDLIM2,
PDPK1, PDX1, PEA15, PER1, PER2, PFKFB1, PGR, PHLDA1, PHLPP1, PIK3C2A, PIK3CG, PIK3R1, PIK3R2, PIKFYVE, PIN1, PINX1, PITPNA, PITPNB, PKN1, PLCG1, PLIN1, PLK1, PLK4, PML, PNCK,
PNPT1, POLL, POLR2A, POU5F1, PPARA, PPARG, PPARGC1A, PPM1B, PPP1CA, PPP1R1B, PPP1R3C, PPP1R3F, PPP2CA, PRKAA1, PRKCB, PRKCD, PRKCE, PRKCZ, PRKD1, PRKDC, PRKG1, PRKN, PRKRA, PRLR, PRM1,
PRM2, PSMA2, PSMA7, PSMB6, PSMC5, PTEN, PTK2, PTPN11, PTPN5, PXN, PYGB, RACK1, RAF1, RAG2, RAP1GAP, RARA, RASGRF1, RASSF1, RB1, RBBP8, RBCK1, RBL2, RBM17, RBPJ, RBX1,
RCAN1, RCHY1, REL, RELA, RELB, RGS13, RGS16, RHOA, RHOT1, RHOT2, RNF11, RNF7, RPA2, RPL13A, RPS5, RPS6, RPS6KA1, RPS6KA3, RPS6KB1, RUNX1, RUNX3, RXRA, SAMHD1, SCNN1A, SGK1,
SGK3, SH3GL1, SH3PXD2B, SHC1, SIAH1, SIAH2, SIK1, SIK2, SIPA1L1, SIRT1, SKI, SKP2, SLBP, SLC10A2, SLC12A5, SLC1A2, SLC2A4, SLC38A3, SLC40A1, SMAD1, SMAD2, SMAD3, SMC1A, SMURF1, SNAI1,
SNAI2, SNCAIP, SOCS3, SP1, SPRY2, SPSB1, SQSTM1, SRC, SREBF1, STAT1, STAT2, STAT3, STAT4, STAT5A, STAT5B, STK4, STMN1, SUFU, SULT4A1, SYK, SYN1, TACC3, TAGLN, TAL1, TARDBP,
TBK1, TBL1X, TBL1XR1, TBX21, TELO2, TERF1, TERT, TEX14, TFPI, TGFBR2, TH, TIAM1, TJP2, TK1, TLN1, TLR4, TNFAIP3, TNNT2, TOP2A, TOPORS, TP53, TP63, TRAF1, TRIOBP, TRIP10,
TRPC6, TSPY1, TTC3, TTI1, TTK, TWIST1, TYK2, UBE2J1, UBE2R2, UHRF1, ULK1, UPF1, USP10, USP37, USP4, USP8, VCP, VHL, VIM, WAS, WASL, WEE1, WEE2, WWOX, WWTR1,
XBP1, XIAP, XPA, YAP1, YWHAG, ZAP70, ZBTB16, ZBTB4, ZC3H12A, ZC3HAV1, ZC3HC1, ZFP36, ZFP36L1, ZFYVE28
